C2H2 zinc finger domain binding
Homo sapiens, miEAA, miRPathDB GO Molecular function mature

microRNAs (2):
hsa-miR-125b-5p, hsa-miR-4727-3p
